Organism: Mus musculus
Source: Gene Ontology annotations
Aspect: biological process
Evidence codes: IDA direct assay

Genes annotated directly (1):
- Tgfb2 (transforming growth factor, beta 2): involved in, IDA (has input Rhoa) PMID:21984612

GO term: positive regulation of GTP binding
Any process that activates or increases the frequency, rate or extent of GTP binding.
Identifier: GO:1904426
Synonyms: up regulation of GTP binding; up-regulation of GTP binding; upregulation of GTP binding
Parent terms: is a positive regulation of binding
